lysine-tRNA ligase activity
Macaca mulatta, Gene Ontology annotations

Catalysis of the reaction: ATP + L-lysine + tRNA(Lys) = AMP + diphosphate + L-lysyl-tRNA(Lys).

Identifier: GO:0004824
Synonyms: lysyl-tRNA synthetase activity
Parent terms: is a aminoacyl-tRNA ligase activity
Aspect: molecular function
Evidence codes: IBA biological aspect of ancestor; IEA electronic annotation

Genes annotated directly (1):
- KARS1 (lysyl-tRNA synthetase 1): enables, IEA; IBA
